MYBPC3 (Homo sapiens): relations recorded in MSigDB transcription factor motif sets

MYBPC3 has its expression controlled by GATA1; GATA6; MAZ; TCF3; TFCP2.